Set: nail-patella syndrome
Species: Homo sapiens
Database: Harmonizome dataset DISEASES Text-mining Gene-Disease Association Evidence Scores
Description: OMIM mapping confirmed by DO. [SN]. (Human Disease Ontology, DOID_9467)
Set type: disease
Association: gene-disease associations from automated text-mining of biomedical literature
Measurement: association by text-mining

Genes (54):
LMX1B, AK1, COL5A1, ARL4C, CD2AP, LDB1, RSPO4, NPHS2, WNT7A, ABO, NR6A1, ABRA, TBX4, NID1, CD2BP2, ASS1, FZD6, KERA, CITED2, WNT3, GSN, TREX1, AK3, COL4A4, FN1,
PAX2, SYNPO, FEN1, SALL4, FOXC1, NR5A1, APRT, PITX2, ISL1, TSC1, LAMB2, EXT1, UMOD, ACO2, MYH9, COL4A3, WNT5A, COL4A5, NOG, XPA, WT1, DBH, ERBB4, LRP5, MYOC,
LCAT, CYP1B1, TJP1, NPHS1
